Organism: Rattus norvegicus
Source: miRDB v6.0
Method: targets predicted by MirTarget, scored from 50 to 100; a score above 80 is most likely real

Predicted targets, score 80 to 90 (38):
Prickle2, Ranbp17, Fkbp9, Anxa6, Mal2, Plxna2, Aldh6a1, Wnt7a, Rnf14, Zc3h11d, Tmem33, Optn, Zmat3, Cdyl2, Plppr4, Tkfc, Ednra, Nr3c1, Zfp157, Gak, Zdhhc17, Drgx, Hibadh, Homer1, Mas1,
Tdrd5, Exo5, Apof, Pias1, Slc17a2, Zmat4, Polr1f, Btf3, Lrrc28, Vegfa, Rag1, Ube2k, Mycbp

Predicted targets, score 90 to 100 (21):
- Nfe2 (nuclear factor, erythroid 2)
- Nup37 (nucleoporin 37)
- Slc10a1 (solute carrier family 10 member 1)
- Rragb (Ras-related GTP binding B)
- Ing2 (inhibitor of growth family, member 2)
- Fbxo48 (F-box protein 48)
- Zfp148 (zinc finger protein 148)
- Scaf8 (SR-related CTD-associated factor 8)
- Cd244l1 (CD244 molecule like 1)
- Myl12a (myosin light chain 12A)
- Rnf141 (ring finger protein 141)
- Dync1li2 (dynein, cytoplasmic 1 light intermediate chain 2)
- Mpc2 (mitochondrial pyruvate carrier 2)
- Hsp90aa1 (heat shock protein 90 alpha family class A member 1)
- Chordc1 (cysteine and histidine rich domain containing 1)
- Tfap2b (transcription factor AP-2 beta)
- Ppfibp2 (PPFIB scaffold protein 2)
- Atpaf1 (ATP synthase mitochondrial F1 complex assembly factor 1)
- Mex3c (mex-3 RNA binding family member C)
- Mtrr (5-methyltetrahydrofolate-homocysteine methyltransferase reductase)
- Blmh (bleomycin hydrolase)

microRNA: rno-miR-361-5p
